# voltage-gated potassium channel complex

Organism: Canis lupus familiaris
Source: Gene Ontology annotations
Aspect: cellular component
Evidence codes: IBA biological aspect of ancestor; IEA electronic annotation; ISA sequence alignment; ISS sequence or structural similarity

A protein complex that forms a transmembrane channel through which potassium ions may cross a cell membrane in response to changes in membrane potential.

Genes annotated directly (7):
- KCNB2 (potassium voltage-gated channel subfamily B member 2): part of, IEA; IBA; ISS
- AMIGO1 (adhesion molecule with Ig like domain 1): colocalizes with, IBA; IEA
- KCNMA1 (potassium calcium-activated channel subfamily M alpha 1): part of, IEA; ISA PMID:8973172
- KCNA2 (potassium voltage-gated channel subfamily A member 2): part of, IEA; IBA; ISS
- KCNE3 (potassium voltage-gated channel subfamily E regulatory subunit 3): colocalizes with, IEA | part of, IBA; IEA
- NRROS (negative regulator of reactive oxygen species): part of, IBA
- CTTN (cortactin): colocalizes with, IEA

Genes annotated directly: part of, IEA; IBA (22):
- KCNG1 (potassium voltage-gated channel modifier subfamily G member 1)
- KCNB1 (potassium voltage-gated channel subfamily B member 1)
- KCNF1 (potassium voltage-gated channel modifier subfamily F member 1)
- A0A8I3NFJ8
- KCNA4 (potassium voltage-gated channel subfamily A member 4)
- KCND2 (potassium voltage-gated channel subfamily D member 2)
- KCNA3 (potassium voltage-gated channel subfamily A member 3)
- KCNA1 (potassium voltage-gated channel subfamily A member 1)
- KCNC2 (potassium voltage-gated channel subfamily C member 2)
- KCNS2 (potassium voltage-gated channel modifier subfamily S member 2)
- KCNS1 (potassium voltage-gated channel modifier subfamily S member 1)
- KCNG3 (potassium voltage-gated channel modifier subfamily G member 3)
- KCNA10 (potassium voltage-gated channel subfamily A member 10)
- KCNV2 (potassium voltage-gated channel modifier subfamily V member 2)
- KCNA6 (potassium voltage-gated channel subfamily A member 6)
- KCNQ1 (potassium voltage-gated channel subfamily Q member 1)
- KCNV1 (potassium voltage-gated channel modifier subfamily V member 1)
- KCNS3 (potassium voltage-gated channel modifier subfamily S member 3)
- KCNA5 (potassium voltage-gated channel subfamily A member 5)
- KCNA7 (potassium voltage-gated channel subfamily A member 7)
- KCND1 (potassium voltage-gated channel subfamily D member 1)
- KCNG4 (potassium voltage-gated channel modifier subfamily G member 4)

Genes annotated directly: part of, IEA (16):
- CNTNAP2 (contactin associated protein 2)
- DPP6 (dipeptidyl peptidase like 6)
- KCNAB1 (potassium voltage-gated channel subfamily A regulatory beta subunit 1)
- KCNAB2 (potassium voltage-gated channel subfamily A regulatory beta subunit 2)
- KCNC1 (potassium voltage-gated channel subfamily C member 1)
- KCNC3 (potassium voltage-gated channel subfamily C member 3)
- KCNC4 (potassium voltage-gated channel subfamily C member 4)
- KCND3 (potassium voltage-gated channel subfamily D member 3)
- KCNH2 (potassium voltage-gated channel subfamily H member 2)
- KCNIP1 (potassium voltage-gated channel interacting protein 1)
- KCNIP4 (potassium voltage-gated channel interacting protein 4)
- KCNJ3 (potassium inwardly rectifying channel subfamily J member 3)
- KCNMB2 (potassium calcium-activated channel subfamily M regulatory beta subunit 2)
- KCNQ2 (potassium voltage-gated channel subfamily Q member 2)
- LRRC38 (leucine rich repeat containing 38)
- SLC5A3 (solute carrier family 5 member 3)

Genes annotated directly: part of, IBA; IEA (19):
KCNMB1, KCNQ3, KCNIP3, KCNE5, KCNQ4, A0A8I3P4I4, KCNH5, LRRC55, DPP10, KCNE2, KCNMB4, KCNH1, KCNMB3, KCNQ5, A0A8I3PYI8, LRRC26, LRRC52, KCNAB3, KCNIP2

Further genes annotated to more specific terms (5):
HCN1, HCN3, HCN4, KCNJ9, HCN2

Identifier: GO:0008076
Synonyms: voltage gated potassium channel complex; voltage-dependent potassium channel complex; voltage-sensitive potassium channel complex
Parent terms: is a potassium channel complex; is a plasma membrane protein complex
Child terms with annotated genes: Kv4.2-KChIP2 channel complex (1); HCN channel complex (4); inward rectifier potassium channel complex (3)
